IL17RB (Homo sapiens): relations recorded in curated interaction databases

IL17RB interacts with AAK1 (BioGRID) [PMID 33658352]; ACVR2B (IntAct/BioGRID) [PMID 28514442]; AMIGO1 (IntAct/BioGRID) [PMID 28514442]; ANKLE2 (IntAct/BioGRID) [PMID 28514442]; ATP1A3 (BioGRID) [PMID 33961781]; ATP2A3 (IntAct/BioGRID) [PMID 28514442, 33961781]; BMPR1A (IntAct/BioGRID) [PMID 28514442, 33961781]; BTN2A2 (IntAct/BioGRID) [PMID 28514442, 33961781]; CANX (BioGRID) [PMID 35271311]; CISD2 (IntAct/BioGRID) [PMID 28514442, 33961781]; DAZAP2 (IntAct/BioGRID) [PMID 22070932]; EPHA7 (IntAct/BioGRID) [PMID 28514442]; HIPK1 (BioGRID) [PMID 33658352]; HLA-F (IntAct/BioGRID) [PMID 28514442, 33961781]; IL17B (BioGRID/HPRD) [PMID 10749887]; IL25 (BioGRID/HPRD) [PMID 11058597]; LMLN (BioGRID) [PMID 33961781]; MAP3K21 (BioGRID) [PMID 33658352]; MFAP3 (IntAct/BioGRID) [PMID 28514442, 33961781]; NUS1 (BioGRID) [PMID 33961781]; PIGQ (IntAct/BioGRID) [PMID 28514442, 33961781]; RETSAT (IntAct/BioGRID) [PMID 28514442, 33961781]; RHOBTB3 (IntAct/BioGRID) [PMID 28514442]; RNF149 (IntAct/BioGRID) [PMID 28514442]; RNFT1 (IntAct/BioGRID) [PMID 28514442, 33961781].
IL17RB interacts with RPS6KA5 (IntAct/BioGRID) [PMID 21988832]; SELENOO (IntAct/BioGRID) [PMID 28514442, 33961781]; SLC30A1 (IntAct/BioGRID) [PMID 28514442]; SLC35F5 (IntAct/BioGRID) [PMID 28514442, 33961781]; ST7L (IntAct/BioGRID) [PMID 28514442, 33961781]; STIM1 (IntAct/BioGRID) [PMID 28514442, 33961781]; TMEM63B (IntAct/BioGRID) [PMID 28514442, 33961781]; TRAF3IP2 (BioGRID) [PMID 24120361]; TRAF6 (HPRD) [PMID 10748240]; TRIM56 (BioGRID) [PMID 33658352]; TYW1 (IntAct/BioGRID) [PMID 28514442, 33961781]; WDR20 (BioGRID) [PMID 33961781].